Relations of Homo sapiens CPNE9 in curated interaction databases, through Pathway Commons

CPNE9 interacts with CPNE5 (BioGRID) [PMID 33961781]; FYN (BioGRID) [PMID 33961781]; GET4 (BioGRID) [PMID 33961781]; GTPBP1 (BioGRID) [PMID 33961781]; INSR (IntAct/BioGRID) [PMID 35384245]; LEO1 (BioGRID) [PMID 33961781]; MAP1S (BioGRID) [PMID 33961781]; MCM2 (BioGRID) [PMID 25963833]; NEK4 (IntAct/BioGRID) [PMID 25798074]; NPRL3 (BioGRID) [PMID 33961781]; PER2 (BioGRID) [PMID 35122331]; PRPH2 (BioGRID) [PMID 33961781]; PTGES2 (BioGRID) [PMID 33961781]; RAD21 (BioGRID) [PMID 33961781]; RIC8B (BioGRID) [PMID 33961781]; SOHLH1 (BioGRID) [PMID 33961781]; SPDL1 (BioGRID) [PMID 30258100]; TUBA3C (BioGRID) [PMID 33961781].